regulation of dendrite development
Rattus norvegicus, Gene Ontology annotations

Any process that modulates the frequency, rate or extent of dendrite development.

Identifier: GO:0050773
Parent terms: is a regulation of neuron projection development; is a regulation of developmental process
Regulates: regulates dendrite development
Child terms with annotated genes: regulation of dendrite morphogenesis (107); positive regulation of dendrite development (23); negative regulation of dendrite development (12)
Aspect: biological process
Evidence codes: IBA biological aspect of ancestor; IDA direct assay; IEA electronic annotation; IMP mutant phenotype; ISO sequence orthology

Genes annotated directly (13):
- Mfsd2a (MFSD2 lysolipid transporter A, lysophospholipid): acts upstream of, ISO
- Camk1d (calcium/calmodulin-dependent protein kinase ID): involved in, IEA; ISO
- Camsap2 (calmodulin regulated spectrin-associated protein family, member 2): involved in, IMP PMID:24908486; IEA; ISO
- Rab17 (RAB17, member RAS oncogene family): involved in, IEA; ISO
- Ntrk2 (neurotrophic receptor tyrosine kinase 2): involved in, IMP PMID:15654844
- Sez6 (seizure related 6 homolog): acts upstream of or within, ISO | involved in, IBA
- Rhoa (ras homolog family member A): involved in, IMP PMID:17670984
- Prex1 (phosphatidylinositol-3,4,5-trisphosphate-dependent Rac exchange factor 1): involved in, IMP PMID:18697831
- Cdc20 (cell division cycle 20): involved in, IMP PMID:19167333
- Kalrn (kalirin, RhoGEF kinase): involved in, IDA PMID:14627644; IEA
- Ss18l1 (SS18L1 subunit of BAF chromatin remodeling complex): involved in, IDA PMID:15866867
- Rapgef4 (Rap guanine nucleotide exchange factor 4): involved in, IMP PMID:19734897
- Csmd3 (CUB and Sushi multiple domains 3): involved in, IEA; ISO

Genes annotated directly: acts upstream of or within, ISO (5):
- Crk (CRK proto-oncogene, adaptor protein)
- Crkl (CRK like proto-oncogene, adaptor protein)
- Kndc1 (kinase non-catalytic C-lobe domain containing 1)
- Mir132 (microRNA 132)
- Mir212 (microRNA 212)

Genes annotated directly: involved in, ISO (4):
Mark1, Rtn4ip1, Dgkg, Bcl11a

Further genes annotated to more specific terms (130):
- Abl1 (ABL proto-oncogene 1, non-receptor tyrosine kinase)
- Ache (acetylcholinesterase)
- Actr2 (actin related protein 2)
- Actr3 (actin related protein 3)
- Adgrb3 (adhesion G protein-coupled receptor B3)
- Afdn (afadin, adherens junction formation factor)
- Akap5 (A-kinase anchoring protein 5)
- Alk (ALK receptor tyrosine kinase)
- Anapc2 (anaphase promoting complex subunit 2)
- Ankrd27 (ankyrin repeat domain 27)
- Arf6 (ARF GTPase 6)
- Baiap2 (BAR/IMD domain containing adaptor protein 2)
- Bmp5 (bone morphogenetic protein 5)
- Bmp7 (bone morphogenetic protein 7)
- Camk2b (calcium/calmodulin-dependent protein kinase II beta)
- Caprin1 (cell cycle associated protein 1)
- Caprin2 (caprin family member 2)
- Carm1 (coactivator-associated arginine methyltransferase 1)
- Cask (calcium/calmodulin dependent serine protein kinase)
- Cdkl3 (cyclin-dependent kinase-like 3)
- Chrna3 (cholinergic receptor nicotinic alpha 3 subunit)
- Chrnb2 (cholinergic receptor nicotinic beta 2 subunit)
- Cit (citron rho-interacting serine/threonine kinase)
- Clip1 (CAP-GLY domain containing linker protein 1)
- Cobl (cordon-bleu WH2 repeat protein)
- Crp (C-reactive protein)
- Crtc1 (CREB regulated transcription coactivator 1)
- Cttn (cortactin)
- Cul7 (cullin 7)
- Cux1 (cut-like homeobox 1)
- Cux2 (cut-like homeobox 2)
- Cyfip1 (cytoplasmic FMR1 interacting protein 1)
- Cyth2 (cytohesin 2)
- Dab2ip (DAB2 interacting protein)
- Dbn1 (drebrin 1)
- Dhx36 (DEAH-box helicase 36)
- Dlg4 (discs large MAGUK scaffold protein 4)
- Dnm1l (dynamin 1-like)
- Dock4 (dedicator of cytokinesis 4)
- Dpysl5 (dihydropyrimidinase-like 5)
- Eef2k (eukaryotic elongation factor-2 kinase)
- Efhc2 (EF-hand domain containing 2)
- Elavl4 (ELAV like RNA binding protein 4)
- Elmo2 (engulfment and cell motility 2)
- Epha4 (Eph receptor A4)
- Ephb2 (Eph receptor B2)
- Ezh2 (enhancer of zeste 2 polycomb repressive complex 2 subunit)
- Fat3 (FAT atypical cadherin 3)
- Fbxo31 (F-box protein 31)
- Fbxw8 (F-box and WD repeat domain containing 8)
- Fzd4 (frizzled class receptor 4)
- Gorasp1 (golgi reassembly stacking protein 1)
- Gprasp3 (G protein-coupled receptor associated sorting protein family member 3)
- Grin1 (glutamate ionotropic receptor NMDA type subunit 1)
- Grip1 (glutamate receptor interacting protein 1)
- Gsk3a (glycogen synthase kinase 3 alpha)
- Gsk3b (glycogen synthase kinase 3 beta)
- Hdac6 (histone deacetylase 6)
- Hecw1 (HECT, C2 and WW domain containing E3 ubiquitin protein ligase 1)
- Hecw2 (HECT, C2 and WW domain containing E3 ubiquitin protein ligase 2)
- Id1 (inhibitor of DNA binding 1)
- Il1rapl1 (interleukin 1 receptor accessory protein-like 1)
- Ilk (integrin-linked kinase)
- Iqgap1 (IQ motif containing GTPase activating protein 1)
- Itpka (inositol-trisphosphate 3-kinase A)
- Kctd12 (potassium channel tetramerization domain containing 12)
- Khdc3 (KH domain containing 3, subcortical maternal complex member)
- Kiaa0319 (KIAA0319 homolog)
- Lrp8 (LDL receptor related protein 8)
- Lzts1 (leucine zipper tumor suppressor 1)
- Mapre3 (microtubule-associated protein, RP/EB family, member 3)
- Marcks (myristoylated alanine rich protein kinase C substrate)
- Met (MET proto-oncogene, receptor tyrosine kinase)
- Mfn1 (mitofusin 1)
- Mfn2 (mitofusin 2)
- Mgarp (mitochondria-localized glutamic acid-rich protein)
- Mt3 (metallothionein 3)
- Myo5b (myosin Vb)
- Nedd4 (NEDD4 E3 ubiquitin protein ligase)
- Neurog3 (neurogenin 3)
- Nfatc4 (nuclear factor of activated T-cells 4)
- Nr2e1 (nuclear receptor subfamily 2, group E, member 1)
- Nsmf (NMDA receptor synaptonuclear signaling and neuronal migration factor)
- Numb (NUMB, endocytic adaptor protein)
- Numbl (NUMB-like, endocytic adaptor protein)
- Obsl1 (obscurin like cytoskeletal adaptor 1)
- Opa1 (OPA1, mitochondrial dynamin like GTPase)
- Pacsin1 (protein kinase C and casein kinase substrate in neurons 1)
- Pafah1b1 (platelet-activating factor acetylhydrolase 1b, regulatory subunit 1)
- Pak3 (p21 (RAC1) activated kinase 3)
- Parp6 (poly (ADP-ribose) polymerase family, member 6)
- Pias2 (protein inhibitor of activated STAT, 2)
- Ppp3ca (protein phosphatase 3 catalytic subunit alpha)
- Pqbp1 (polyglutamine binding protein 1)
- Ptn (pleiotrophin)
- Ptprd (protein tyrosine phosphatase, receptor type, D)
- Ptprf (protein tyrosine phosphatase, receptor type, F)
- Ptprz1 (protein tyrosine phosphatase, receptor type Z1)
- Rab21 (RAB21, member RAS oncogene family)
- Rap2a (RAP2A, member of RAS oncogene family)
- Rapgef2 (Rap guanine nucleotide exchange factor 2)
- Reln (reelin)
- Robo1 (roundabout guidance receptor 1)
- Sarm1 (sterile alpha and TIR motif containing 1)
- Sdc2 (syndecan 2)
- Sema4d (semaphorin 4D)
- Sgk1 (serum/glucocorticoid regulated kinase 1)
- Sh3glb1 (SH3 domain -containing GRB2-like endophilin B1)
- Sipa1l1 (signal-induced proliferation-associated 1 like 1)
- Skor2 (SKI family transcriptional corepressor 2)
- Slc30a1 (solute carrier family 30 member 1)
- Smad1 (SMAD family member 1)
- Srcin1 (SRC kinase signaling inhibitor 1)
- Stau2 (staufen double-stranded RNA binding protein 2)
- Stk11 (serine/threonine kinase 11)
- Syne1 (spectrin repeat containing nuclear envelope protein 1)
- Tbc1d24 (TBC1 domain family, member 24)
- Tiam1 (TIAM Rac1 associated GEF 1)
- Tlx2 (T-cell leukemia homeobox 2)
- Tmem106b (transmembrane protein 106B)
- Tnik (TRAF2 and NCK interacting kinase)
- Trpc5 (transient receptor potential cation channel, subfamily C, member 5)
- Trpc6 (transient receptor potential cation channel, subfamily C, member 6)
- Vamp7 (vesicle-associated membrane protein 7)
- Vldlr (very low density lipoprotein receptor)
- Wls (Wnt ligand secretion mediator)
- Wnt5a (Wnt family member 5A)
- Ywhah (tyrosine 3-monooxygenase/tryptophan 5-monooxygenase activation protein, eta)
- Zdhhc15 (zDHHC palmitoyltransferase 15)
- Zfp296 (zinc finger protein 296)
